Organism: Homo sapiens
Source: miEAA, NPInter mature

microRNAs (27):
- hsa-miR-605-5p
- hsa-miR-204-5p
- hsa-miR-27a-3p
- hsa-miR-513a-3p
- hsa-miR-633
- hsa-miR-15b-3p
- hsa-miR-195-3p
- hsa-miR-188-3p
- hsa-miR-2113
- hsa-miR-374b-3p
- hsa-miR-6838-5p
- hsa-miR-331-3p
- hsa-miR-424-3p
- hsa-miR-214-3p
- hsa-miR-454-3p
- hsa-miR-1303
- hsa-miR-497-3p
- hsa-miR-369-3p
- hsa-miR-16-1-3p
- hsa-miR-493-3p
- hsa-miR-15a-3p
- hsa-miR-761
- hsa-miR-218-1-3p
- hsa-miR-27b-3p
- hsa-miR-211-5p
- hsa-miR-374a-3p
- hsa-miR-657

microRNA set: MYT1L
